Soft tissue sarcoma childhood
Homo sapiens, Enrichr library Rare Diseases GeneRIF Gene Lists

Set type: genes associated with a disease
Resource: https://www.ncbi.nlm.nih.gov/gene/about-generif

Genes (144):
- HULC (hepatocellular carcinoma up-regulated long non-coding RNA)
- EWSR1 (EWS RNA binding protein 1)
- EPHB4 (EPH receptor B4)
- DPYSL5 (dihydropyrimidinase like 5)
- SP1 (Sp1 transcription factor)
- CDC42 (cell division cycle 42)
- CDK4 (cyclin dependent kinase 4)
- VEGFA (vascular endothelial growth factor A)
- CNOT1 (CCR4-NOT transcription complex subunit 1)
- CDK1 (cyclin dependent kinase 1)
- PAX2 (paired box 2)
- FLI1 (Fli-1 proto-oncogene, ETS transcription factor)
- PDGFRA (platelet derived growth factor receptor alpha)
- HGF (hepatocyte growth factor)
- KRAS (KRas proto-oncogene, GTPase)
- CAVIN4 (caveolae associated protein 4)
- LUM (lumican)
- HLA-A (major histocompatibility complex, class I, A)
- IL12A (interleukin 12A)
- CEBPB (CCAAT enhancer binding protein beta)
- TCF21 (transcription factor 21)
- MIR29B1 (microRNA 29b-1)
- SMARCB1 (SWI/SNF related BAF chromatin remodeling complex subunit B1)
- BRCA1 (BRCA1 DNA repair associated)
- CAPN2 (calpain 2)
- FOXM1 (forkhead box M1)
- MYCN (MYCN proto-oncogene, bHLH transcription factor)
- MRPS18B (mitochondrial ribosomal protein S18B)
- CYP2B6 (cytochrome P450 family 2 subfamily B member 6)
- IGF2BP1 (insulin like growth factor 2 mRNA binding protein 1)
- SMYD1 (SET and MYND domain containing 1)
- PIK3CA (phosphatidylinositol-4,5-bisphosphate 3-kinase catalytic subunit alpha)
- MIR375 (microRNA 375)
- CDON (cell adhesion associated, oncogene regulated)
- MET (MET proto-oncogene, receptor tyrosine kinase)
- FOXF1 (forkhead box F1)
- EDN1 (endothelin 1)
- IGF2 (insulin like growth factor 2)
- LMNA (lamin A/C)
- MAP2K4 (mitogen-activated protein kinase kinase 4)
- MAP2K1 (mitogen-activated protein kinase kinase 1)
- STEAP1 (STEAP family member 1)
- HLA-DRB1 (major histocompatibility complex, class II, DR beta 1)
- CYP3A4 (cytochrome P450 family 3 subfamily A member 4)
- CYP3A5 (cytochrome P450 family 3 subfamily A member 5)
- ATM (ATM serine/threonine kinase)
- AFDN (afadin, adherens junction formation factor)
- DICER1 (dicer 1, ribonuclease III)
- BIRC2 (baculoviral IAP repeat containing 2)
- KMT2D (lysine methyltransferase 2D)
- KDM6A (lysine demethylase 6A)
- NUTM2E (NUT family member 2E)
- IL10 (interleukin 10)
- BCOR (BCL6 corepressor)
- IGFBP6 (insulin like growth factor binding protein 6)
- MDM4 (MDM4 regulator of p53)
- RARG (retinoic acid receptor gamma)
- MIR29A (microRNA 29a)
- CXCR4 (C-X-C motif chemokine receptor 4)
- MIR27A (microRNA 27a)
- MCL1 (MCL1 apoptosis regulator, BCL2 family member)
- CNR1 (cannabinoid receptor 1)
- CXCL12 (C-X-C motif chemokine ligand 12)
- DUX4L1 (double homeobox 4 like 1 (pseudogene))
- TNFRSF4 (TNF receptor superfamily member 4)
- MAP2K2 (mitogen-activated protein kinase kinase 2)
- MIR214 (microRNA 214)
- PROM1 (prominin 1)
- RAC1 (Rac family small GTPase 1)
- NFATC2 (nuclear factor of activated T cells 2)
- IL1B (interleukin 1 beta)
- PAX3 (paired box 3)
- HPSE (heparanase)
- NCOA2 (nuclear receptor coactivator 2)
- PAX7 (paired box 7)
- CCL5 (C-C motif chemokine ligand 5)
- SPRY1 (sprouty RTK signaling antagonist 1)
- CXCL8 (C-X-C motif chemokine ligand 8)
- PAX8 (paired box 8)
- CAV1 (caveolin 1)
- ALK (ALK receptor tyrosine kinase)
- IL4R (interleukin 4 receptor)
- PMAIP1 (phorbol-12-myristate-13-acetate-induced protein 1)
- HIF1A (hypoxia inducible factor 1 subunit alpha)
- KMT2A (lysine methyltransferase 2A)
- MIR9-1 (microRNA 9-1)
- PTPN11 (protein tyrosine phosphatase non-receptor type 11)
- CAV3 (caveolin 3)
- BDNF (brain derived neurotrophic factor)
- CTNNB1 (catenin beta 1)
- STAG2 (STAG2 cohesin complex component)
- FLII (FLII actin remodeling protein)
- TNFSF10 (TNF superfamily member 10)
- CDKN2A (cyclin dependent kinase inhibitor 2A)
- STAT3 (signal transducer and activator of transcription 3)
- EZH2 (enhancer of zeste 2 polycomb repressive complex 2 subunit)
- PRPH (peripherin)
- MTDH (metadherin)
- BOC (BOC cell adhesion associated, oncogene regulated)
- AMH (anti-Mullerian hormone)
- EGFR (epidermal growth factor receptor)
- MDM2 (MDM2 proto-oncogene)
- TNFRSF9 (TNF receptor superfamily member 9)
- FOXO1 (forkhead box O1)
- NUTM2B (NUT family member 2B)
- MAP3K5 (mitogen-activated protein kinase kinase kinase 5)
- LMO4 (LIM domain only 4)
- INA (internexin neuronal intermediate filament protein alpha)
- CSNK2A1 (casein kinase 2 alpha 1)
- PDGFB (platelet derived growth factor subunit B)
- MIR200B (microRNA 200b)
- PHOX2B (paired like homeobox 2B)
- CAVIN1 (caveolae associated protein 1)
- MIR451A (microRNA 451a)
- FGFR4 (fibroblast growth factor receptor 4)
- CCNB1 (cyclin B1)
- NTRK1 (neurotrophic receptor tyrosine kinase 1)
- RB1 (RB transcriptional corepressor 1)
- DLK1 (delta like non-canonical Notch ligand 1)
- MIR206 (microRNA 206)
- CCNDBP1 (cyclin D1 binding protein 1)
- STIM1 (stromal interaction molecule 1)
- CYP1B1 (cytochrome P450 family 1 subfamily B member 1)
- CXCR3 (C-X-C motif chemokine receptor 3)
- CCND1 (cyclin D1)
- PDPK1 (3-phosphoinositide dependent protein kinase 1)
- TP53 (tumor protein p53)
- GPR35 (G protein-coupled receptor 35)
- BRD7 (bromodomain containing 7)
- CRX (cone-rod homeobox)
- FANCD2 (FA complementation group D2)
- HSPD1 (heat shock protein family D (Hsp60) member 1)
- WT1 (WT1 transcription factor)
- CAPN1 (calpain 1)
- HRAS (HRas proto-oncogene, GTPase)
- PAX5 (paired box 5)
- IGF1R (insulin like growth factor 1 receptor)
- GLI1 (GLI family zinc finger 1)
- YAP1 (Yes1 associated transcriptional regulator)
- YWHAE (tyrosine 3-monooxygenase/tryptophan 5-monooxygenase activation protein epsilon)
- HAS2 (hyaluronan synthase 2)
- BRAF (B-Raf proto-oncogene, serine/threonine kinase)
- PDGFRB (platelet derived growth factor receptor beta)
- CCNB3 (cyclin B3)
